GO term: mitochondrial double-strand break repair via homologous recombination
Species: Canis lupus familiaris
Database: Gene Ontology annotations
Description: The repair of a double-strand break in mitochondrial DNA in which the broken DNA molecule is repaired using homologous sequences.
Identifier: GO:0097552
Synonyms: mtDSB repair via homologous recombination
Parent terms: is a recombinational repair; is a mitochondrial double-strand break repair
Aspect: biological process
Evidence codes: IBA biological aspect of ancestor; IEA electronic annotation

Genes annotated directly (1):
- MRE11 (MRE11 homolog, double strand break repair nuclease): involved in, IBA; IEA
